Organism: Bos taurus
Source: Gene Ontology annotations
Aspect: molecular function
Evidence codes: IEA electronic annotation

Genes annotated directly (1):
- PARK7 (Parkinsonism associated deglycase): enables, IEA

GO term: small protein activating enzyme binding
Binding to a small protein activating enzyme, such as ubiquitin-activating enzyme.
Identifier: GO:0044388
Parent terms: is a enzyme binding
